Set: MP_TESTIS_HYPOPLASIA
Species: Mus musculus
Database: MSigDB 2026.2.Mm, Mammalian Phenotype Ontology
Description: decrease in the number of normal cells in normal arrangement in the testis, typically resulting in decreased size
Exact source: MP:0001940

Members (28):
- Brip1 (BRCA1 interacting protein C-terminal helicase 1)
- Cep63 (centrosomal protein 63)
- Chd7 (chromodomain helicase DNA binding protein 7)
- Ctcfl (CCCTC-binding factor like)
- Dmrtc2 (doublesex and mab-3 related transcription factor like family C2)
- Dnaaf3 (dynein, axonemal assembly factor 3)
- Ebf2 (early B cell factor 2)
- Eif2s3y (eukaryotic translation initiation factor 2, subunit 3, structural gene Y-linked)
- Fance (Fanconi anemia, complementation group E)
- Fgf9 (fibroblast growth factor 9)
- Hfm1 (helicase for meiosis 1)
- Kit (Kit proto-oncogene receptor tyrosine kinase)
- Lhcgr (luteinizing hormone/choriogonadotropin receptor)
- Lrat (lecithin-retinol acyltransferase (phosphatidylcholine-retinol-O-acyltransferase))
- Meiosin (meiosis initiator)
- Ncoa1 (nuclear receptor coactivator 1)
- Nek1 (NIMA (never in mitosis gene a)-related expressed kinase 1)
- Oca2 (oculocutaneous albinism II)
- Psmc3ip (proteasome (prosome, macropain) 26S subunit, ATPase 3, interacting protein)
- Pum1 (pumilio RNA-binding family member 1)
- Rpl10l (ribosomal protein L10-like)
- Sh2b1 (SH2B adaptor protein 1)
- Slc4a2 (solute carrier family 4 (anion exchanger), member 2)
- Tgfb2 (transforming growth factor, beta 2)
- Trp53 (transformation related protein 53)
- Tsx (testis specific X-linked gene)
- Utp14b (UTP14B small subunit processome component)
- Wwox (WW domain-containing oxidoreductase)
